ENDPLATE ACETYLCHOLINESTERASE DEFICIENCY (disorder)
Homo sapiens, DisGeNET, all sources

UMLS: C1864233
Class: Disease or Syndrome

Score 0.3 or more (1):
- COLQ (collagen like tail subunit of asymmetric acetylcholinesterase)

Score below 0.1, mostly text-mined (10):
ACHE, CRP, IFNG, IL2, TRBV20OR9-2, DLEU2, DHRS3, DOK7, MIR15A, MIR16-1
